Compound: PD067912
Species: Homo sapiens
Database: Probes & Drugs

Targets (4):
- CYP2C19 (cytochrome P450 family 2 subfamily C member 19): cellular pActivity 6.22
- CYP2C9 (cytochrome P450 family 2 subfamily C member 9): cellular pActivity 6.0
- HTR2B (5-hydroxytryptamine receptor 2B): cellular pActivity 5.83
- MAPK14 (mitogen-activated protein kinase 14): biochemical pActivity 6.48
